Gene set: mmu-miR-744
Species: Mus musculus
Database: Enrichr library TargetScan microRNA 2017
Set type: predicted targets of a microRNA
Resource: http://www.targetscan.org/

Genes (718):
Aacs, Abcb9, Abcc8, Abhd5, Abhd8, Abl2, Acan, Acap2, Acap3, Acbd4, Aco2, Acp3, Adam19, Adamts4, Adar, Adcy1, Adcy9, Adgrg1, Aff4, Agap2, Agfg2, Ago1, Ak2, Akap13, Akt1,
Alpk3, Amotl2, Ank1, Ankrd1, Ankrd33b, Ankrd52, Ankrd54, Anks1, Anks1b, Ano8, Ap2b1, APCDD1L, Hap1, Aph1a, Aplf, Apoa1, Appbp2, Arap1, Arfgef2, Arhgap36, Arhgap39, Arhgef11, Arhgef12, Arid3b, Arl6ip5,
Arl8a, Armc5, Arrb2, Asb8, Atcay, Atn1, Atp2a3, Atp5if1, Atp6v0a1, Atp6v1b1, Atp8a1, Atp8a2, Atxn1, Atxn7, Atxn7l3, B3gat1, Babam2, Barhl2, Barx1, Bcor, Bend3, Bhmt2, Bicd2, Bicral, Bmf,
Bmp8a, Borcs6, Brd3, Bsn, C10ORF55, C11ORF57, C11ORF94, C16ORF74, C1ORF198, C1ql1, C1rl, C22ORF46, C2cd4c, C5ORF38, C6ORF89, Ca7, Cacna1a, Cacng3, Calcoco1, Caln1, Calr, Camk2n2, Camkk1, Capn9, CASC10,
Caskin1, Casz1, Cavin2, Cbln1, Cbx7, Ccdc106, Ccdc142, Ccdc50, Ccdc97, Ccl26, Ccnk, Cdc42se1, Cdh5, Cdk12, Cdk19, Cdkn1a, Cds1, Ceacam16, Cebpb, Cebpe, Celf1, Celf2, Celsr1, Cep120, Cep170b,
Cep41, Cep63, Cerk, Cers1, Cfap44, Cfap77, Chac1, Chad, Chchd10, Chst4, Chst7, Ckm, Cldn3, Clip2, Cmip, Cnksr3, Cnot6l, Col15a1, Col6a2, Coro2b, Cox10, Coxfa4l2, Cplx1, Cry2, Cryba4,
Csmd1, Csmd2, Csrp1, Ctxn1, Cubn, Cyb561d1, Cyp26b1, Cyp2s1, Cyp2u1, Cyth2, Dand5, Dbn1, Dck, Dcp1a, Dcph1, Dele1, Dexi, Dffa, Cit, Dip2b, Dis3l2, Dlgap1, Dll4, Dlx5, Dmrta2,
Dnajb12, Dnajc11, Dok7, Dpf1, Dpy19l3, Dscaml1, Dtna, Dync1i2, Eaf1, Ece1, Eef1a2, Efhd2, Elac2, Elfn2, Entpd7, Entrep3, Epas1, Epha2, Epha4, Epha7, Epn2, Epn3, Erap1, Erbb2, Erp29,
Espn, Espnl, Extl3, Faap24, Faim2, Fam167a, Fam219a, Fam222a, Fam53b, Faxc, Fezf1, Fgfr1, Fhip2b, Fibcd1, Fignl2, Flt1, Fnbp1, Fndc5, Fosb, Fosl2, Foxl2, Foxo3, Foxp4, Fstl1, Fzd1,
Fzr1, Gabrb3, Garin1b, Gata2, Rgs16, Gigyf1, Glb1, Glipr2, Gmeb2, Gosr2, Got1, Gpbp1l1, Gpc6, Gpld1, Gpr183, Gprin1, Gpsm1, Grhl2, Grik3, Grin2d, Gucd1, H2ax, Habp2, Hapln4, Hcn2,
Hdgf, Hnf4a, Hoxa3, Hoxb8, Hoxc11, Hspa12a, Ier5l, Ifitm2, Igf1r, Igf2, Igf2r, Igfbp5, Il11ra1, Il17ra, Ilk, Ina, Ipcef1, Irak4, Itga10, Itga11, Itsn1, Jade2, Jakmip3, Junb, Kat14,
Kcnb1, Kcnc4, Kcne5, Kcnh8, Kcnq5, Kctd10, Kctd17, Kdm2a, Kdm6b, Khnyn, Khsrp, Kif20b, Klf10, Klf13, Klhl42, Klk9, Klrg1, Kmt2d, Kmt5a, Kpna4, Kpna6, Krt82, Krtap11-1, Ksr1, L2hgdh,
Larp1, Larp6, Lasp1, Lbh, Lclat1, Ldah, Lep, Lhfpl3, Limk1, Lin9, LINC01465, Tbx1, Lmx1b, Lpin2, Lpin3, Lratd1, Lrfn1, Lrp3, Lrrc10, Lrrc49, Lrrc4b, Lrrc8c, Lypla2, Lyst, Map2k7,
Map3k11, Mapk14, Mapk8ip2, Mapt, Mark4, Matn4, Mbd1, Mdfi, Med13l, Meis1, Mepce, Mgrn1, Midn, Mims2, Mipol1, Mki67, Mknk2, Mlc1, Mlf2, Mlxip, Mmel1, Mmp19, Mmp24, Mnat1, Mob3b,
Mon1b, Mrpl45, Mtmr3, Mtus1, Mtx3, Mvb12b, Mxd3, Mylk, Mylk3, Mynn, Myo16, Naa25, Nab2, Naga, Nanos1, Nav2, Ncdn, Ncoa1, Ncor2, Nedd9, Nell2, Neurod2, Nfix, Ngfr, Nkd1,
Nkx2-1, Nkx2-2, Nlgn2, Nodal, Arc, Nop53, Nos1ap, Npas4, Npdc1, Npepps, Nphs2, Npr1, Nrarp, Nrgn, Nrip2, Ntn1, Ntng2, Nuak1, Nudcd3, Nxf1, Nxph3, Nynrin, Opa3, Opn4, Orai2,
Osbpl6, Otub1, Otud3, Otud5, Padi4, Palm, Pank1, Panx2, Pag1, Parva, Pax2, Pcdha1, Pcdha10, Pcdha11, Pcdha12, Pcdha2, Pcdha3, Pcdha4, Pcdha5, Pcdha6, Pcdha7, Pcdha8, Pcdha9, Pcdhac1, Pcdhac2,
Pde4b, Pde4d, Pde4dip, Peds1, Pelo, Pgc, Phc3, Phf2, Phf21a, Phf21b, Phf24, Phlda2, Phldb3, Phospho1, Pigk, Pigz, Pik3r2, Pitx1, Pkd1l2, Plag1, Plcb1, Plekhm2, Pmepa1, Pml, Polr1d,
Polr3b, Ppard, Ppfia3, Ppip5k1, Ppp1r10, Ppp1r12b, Ppp1r9b, Ppp2ca, Ppp2r2c, Ppp5c, Prcd, Prdm6, Prelp, Prkab2, Prkar1b, Prkcg, Prok2, Proser2, Prr29, Prrt1, Prss53, Psapl1, Psmb8, Psmd9, Psme3ip1,
Ptch1, Ptges2, Ptgfrn, Ptk2, Ptma, Ptpn1, Ptpn11, Ptpre, Ptprf, Ptprm, Ptprs, Pwwp2a, Pxmp4, Rab10, Rab11fip1, Rab11fip3, Rab37, Rab4b, Rabl3, Rabl6, Ralgapa2, Ralgps1, Ramp3, Rapgef1, Rara,
Rarg, Rbfox1, Rbfox3, Rbm14, Rbm47, Rbm6, Rcbtb1, Rcc2, Rcn3, Rcor3, Reep2, Rere, Rexo4, Rfx1, Rhbdd2, Rimkla, Rnf112, Rnf187, Rnf43, Rrp9, Rspo4, Rtf1, Rtkn2, Rusc1, Ryk,
Cabp1, Sall3, Sbf1, Sbno2, Scaf1, Scn1b, Scn2b, Scn7a, Scrt1, Sdc1, Sdk2, Sec14l2, Sec16a, Sec22b, Sec23b, Sec24a, Sel1l, Sema3a, Sema4g, Senp2, Senp6, Septin11, Septin4, Septin5, Septin8,
Septin9, SERPINA1, Setd1b, Sgk1, Sgpl1, Sh2b3, Sh2d5, Sh3bgrl3, Sh3pxd2a, Shank3, Shc3, Shisa6, Sik3, Sipa1l3, Sirt2, Sirt7, Ski, Slc10a7, Slc12a5, Slc1a4, Slc35f6, Slc38a1, Slc38a12, Slc4a4, Slc6a6,
Slc7a14, Slc9a1, Slc9a3, Slitrk1, Smad7, Smim3, Smurf1, Sncb, Snn, Snrnp48, Snx21, Sobp, Sohlh1, Sorbs3, Sox11, Sox12, Spata13, Spen, Sphk1, Spn, Spock2, Sppl3, Spry1, Spsb4, Sptbn4,
Ssh1, St7l, Stk35, Stk4, Stum, Stxbp4, Susd6, Swap70, Syn2, Syngr1, Syt11, Syt2, Szrd1, Tab2, Tars2, Tbc1d5, Tbcb, Tbl1xr1, Tbx5, Tceal3, TCEAL4, Tcf21, Tcf4, Tcp1, Tef,
Tenm4, Tent5c, Tet3, Tex22, Tfap2a, Tgfb1, Them6, Timp3, Tirap, Tlcd3b, Tlx3, Tmbim6, Tmed2, Tmem106c, Tmem150c, Tmem158, Tmem176b, Tmem184a, TMEM189-UBE2V1, Tmem198, Tmem201, Tmem234, Tmem37, Tmem51, Tmem59,
Tmem81, Tmprss5, Tnrc6b, Tns3, Tob2, Tor2a, Tpm3, Traf6, Traf7, Tram2, Trim46, Trmt10b, Tspan11, Tspyl2, Tstd2, Ttc7b, Tusc1, Txndc5, Tyrp1, Ubash3a, Ube2l3, Ube2ql1, Ube2r2, Ube2v1, Ubr2,
Ubtd2, Uck2, Unc5a, Upf1, Usf2, Vangl2, Vasp, Vat1, Vcam1, Vcpkmt, Vgf, Vgll4, Vps37c, Vps37d, Vstm2l, Wdr41, Wdr62, Wscd2, Wtip, Rad51, Zap70, Zbtb34, Zbtb47, Zc3h12a, Zc3h12b,
Zcchc24, Zdhhc8, Zeb2, Zfp106, Zfp12, Zfp219, Zfp36l2, Zfp385a, Zfp516, Zfp628, Zfp629, Zfp827, Zhx2, Zmiz1, ZNF362, ZNF395, ZNF777, Zzef1
